Set: defense response to Gram-positive bacterium (GO:0050830)
Species: Caenorhabditis elegans
Database: WormEnrichr library Coexpression Predicted GO Biological Process 2018
Set type: genes predicted for the term from their co-expression with genes already linked to it

Genes (175):
D2030.2, Y65B4BR.1, camt-1, vhp-1, F25E2.3, asm-3, kcc-2, exc-5, ubc-8, fat-3, npr-28, fshr-1, hlh-11, F21D12.3, cpz-2, Y105C5A.24, nspg-6, zipt-2.1, asm-2, sta-2, glc-1, fbxl-1, ftn-1, gtl-1, kin-1,
klf-1, R09F10.1, cup-16, tpa-1, clec-82, cyp-34A9, R11F4.1, acl-12, acox-1.6, sek-4, tax-6, lgmn-1, saeg-1, F35C8.5, cpr-4, cpr-3, spp-2, srp-6, vha-6, ccch-1, siah-1, cpr-1, jun-1, spp-1, itr-1,
sma-4, nhr-8, gpd-3, cyp-33E1, ncr-1, aagr-2, catp-7, acl-7, ppm-2, sod-4, R07E3.1, sulp-7, kin-2, trak-1, unc-43, aagr-1, F43C11.7, gcp-2.1, F54D1.6, lipl-5, nuc-1, sbp-1, Y4C6B.2, ets-4, ceh-18,
glna-2, fat-4, cpna-1, syx-2, swt-1, gid-2, pmt-1, ctl-1, K07E3.4, Y51B9A.9, cyp-37B1, aex-1, Y32F6A.5, pxl-1, nhr-80, prx-13, dlk-1, ets-9, sulp-2, F56F10.1, asp-3, asp-5, gba-1, mpk-2, F09C8.1,
C38H2.2, spp-5, gba-4, kgb-2, gob-1, dhs-28, avr-15, pah-1, cat-4, W02B12.1, kin-29, fbl-1, gpa-17, pde-4, Y32F6B.1, aqp-1, lec-8, clec-7, ctl-2, clec-71, pbo-4, hif-1, smf-3, Y7A5A.1, Y32F6A.4,
B0303.11, ctsa-1.2, clp-4, let-23, cyp-33C7, pept-3, C31H5.6, pgp-11, sma-10, acy-4, clec-61, egl-8, ras-1, bar-1, sulp-8, T19D12.4, endu-2, C18B2.4, asp-14, faah-1, nhx-4, cnnm-2, K12H4.7, pqm-1, fat-2,
Y51A2D.13, lfe-2, Y43C5A.3, nkb-3, cpr-9, osm-11, fat-6, Y47G6A.5, clc-1, clec-52, asp-6, egl-44, Y73B6BL.37, C26B9.5, F26A3.4, msi-1, nlp-40, sid-2, ZK550.6, smp-2, ttm-2, mab-31, math-38, pcp-1, lin-18
